Gene set: Paroxysmal kinesigenic choreoathetosis
Species: Homo sapiens
Database: Enrichr library DisGeNET
Set type: genes associated with a disease
Resource: https://www.disgenet.org

Genes (79):
- EGF (epidermal growth factor)
- ACE (angiotensin I converting enzyme)
- POC1B (POC1 centriolar protein B)
- SPHK1 (sphingosine kinase 1)
- TAC1 (tachykinin precursor 1)
- NTS (neurotensin)
- TRP-AGG2-5 (tRNA-Pro (anticodon AGG) 2-5)
- PIK3CA (phosphatidylinositol-4,5-bisphosphate 3-kinase catalytic subunit alpha)
- PTMAP4 (prothymosin alpha pseudogene 4)
- TRPC3 (transient receptor potential cation channel subfamily C member 3)
- JAK2 (Janus kinase 2)
- PKD1 (polycystin 1, transient receptor potential channel interacting)
- RANBP2 (RAN binding protein 2)
- PRKD1 (protein kinase D1)
- MAPK1 (mitogen-activated protein kinase 1)
- PRSS1 (serine protease 1)
- PIK3CG (phosphatidylinositol-4,5-bisphosphate 3-kinase catalytic subunit gamma)
- PRRT2 (proline rich transmembrane protein 2)
- SLC12A2 (solute carrier family 12 member 2)
- RANGAP1 (Ran GTPase activating protein 1)
- PPARG (peroxisome proliferator activated receptor gamma)
- HDAC9 (histone deacetylase 9)
- AHSA1 (activator of HSP90 ATPase activity 1)
- NKX2-1 (NK2 homeobox 1)
- EGR1 (early growth response 1)
- VCAM1 (vascular cell adhesion molecule 1)
- PKLR (pyruvate kinase L/R)
- ANKS6 (ankyrin repeat and sterile alpha motif domain containing 6)
- CUX1 (cut like homeobox 1)
- AKT1 (AKT serine/threonine kinase 1)
- PIK3CB (phosphatidylinositol-4,5-bisphosphate 3-kinase catalytic subunit beta)
- GPSM1 (G protein signaling modulator 1)
- BCL2 (BCL2 apoptosis regulator)
- DNAH8 (dynein axonemal heavy chain 8)
- RNASEH2C (ribonuclease H2 subunit C)
- AIMP2 (aminoacyl tRNA synthetase complex interacting multifunctional protein 2)
- PKD2L1 (polycystin 2 like 1, transient receptor potential cation channel)
- KCNA1 (potassium voltage-gated channel subfamily A member 1)
- GRAP2 (GRB2 related adaptor protein 2)
- RNF19A (ring finger protein 19A, RBR E3 ubiquitin protein ligase)
- PAX2 (paired box 2)
- PTMA (prothymosin alpha)
- EGFR (epidermal growth factor receptor)
- JUN (Jun proto-oncogene, AP-1 transcription factor subunit)
- MAPK14 (mitogen-activated protein kinase 14)
- TYRP1 (tyrosinase related protein 1)
- PTEN (phosphatase and tensin homolog)
- ANKS3 (ankyrin repeat and sterile alpha motif domain containing 3)
- LOC100506248
- KIAA0319 (KIAA0319)
- PTRH1 (peptidyl-tRNA hydrolase 1 homolog)
- PKD2 (polycystin 2, transient receptor potential cation channel)
- EXOC5 (exocyst complex component 5)
- MTOR (mechanistic target of rapamycin kinase)
- GSN (gelsolin)
- PIK3CD (phosphatidylinositol-4,5-bisphosphate 3-kinase catalytic subunit delta)
- HSPG2 (heparan sulfate proteoglycan 2)
- JUND (JunD proto-oncogene, AP-1 transcription factor subunit)
- PKD1L3 (polycystin 1 like 3, transient receptor potential channel interacting)
- SLC2A1 (solute carrier family 2 member 1)
- FOSB (FosB proto-oncogene, AP-1 transcription factor subunit)
- SLC9A5 (solute carrier family 9 member A5)
- POLDIP2 (DNA polymerase delta interacting protein 2)
- CXCL8 (C-X-C motif chemokine ligand 8)
- TRPC1 (transient receptor potential cation channel subfamily C member 1)
- REN (renin)
- CAVIN1 (caveolae associated protein 1)
- TSC1 (TSC complex subunit 1)
- ERBB2 (erb-b2 receptor tyrosine kinase 2)
- ANXA7 (annexin A7)
- CRK (CRK proto-oncogene, adaptor protein)
- SGCE (sarcoglycan epsilon)
- VEGFA (vascular endothelial growth factor A)
- EKD2 (Episodic kinesigenic dyskinesia 2)
- USP7 (ubiquitin specific peptidase 7)
- TSC2 (TSC complex subunit 2)
- JUNB (JunB proto-oncogene, AP-1 transcription factor subunit)
- TEAD1 (TEA domain transcription factor 1)
- CTSL (cathepsin L)
